MP:0001541 abnormal osteoclast physiology
Mus musculus, Enrichr library MGI Mammalian Phenotype 2017

Set type: genes associated with a phenotype

Genes (62):
- Acp5 (acid phosphatase 5, tartrate resistant)
- Adrb2 (adrenergic receptor, beta 2)
- Akr1a1 (aldo-keto reductase family 1, member A1)
- Atp6v1h (ATPase, H+ transporting, lysosomal V1 subunit H)
- Casp3 (caspase 3)
- Ccr2 (C-C motif chemokine receptor 2)
- Cd68 (CD68 antigen)
- Cebpb (CCAAT/enhancer binding protein beta)
- Clcn7 (chloride channel, voltage-sensitive 7)
- Cnmd (chondromodulin)
- Col1a1 (collagen, type I, alpha 1)
- Cry2 (cryptochrome circadian regulator 2)
- Ctsk (cathepsin K)
- CTSV
- Esr1 (estrogen receptor 1 (alpha))
- Farp2 (FERM, RhoGEF and pleckstrin domain protein 2)
- Fasl (Fas ligand)
- Fblim1 (filamin binding LIM protein 1)
- Fgfr3 (fibroblast growth factor receptor 3)
- Fosl2 (fos-like antigen 2)
- Galc (galactosylceramidase)
- Gnptab (N-acetylglucosamine-1-phosphate transferase, alpha and beta subunits)
- Gpr55 (G protein-coupled receptor 55)
- Gpr68 (G protein-coupled receptor 68)
- Gsn (gelsolin)
- Hivep3 (human immunodeficiency virus type I enhancer binding protein 3)
- Il6 (interleukin 6)
- Il6st (interleukin 6 signal transducer)
- Inpp5d (inositol polyphosphate-5-phosphatase D)
- Irs1 (insulin receptor substrate 1)
- Itgb3 (integrin beta 3)
- Lif (leukemia inhibitory factor)
- Limd1 (LIM domains containing 1)
- Lrrk1 (leucine-rich repeat kinase 1)
- Mepe (matrix extracellular phosphoglycoprotein with ASARM motif (bone))
- Mitf (melanogenesis associated transcription factor)
- Mmp14 (matrix metallopeptidase 14 (membrane-inserted))
- Nbr1 (NBR1, autophagy cargo receptor)
- Nos2 (nitric oxide synthase 2, inducible)
- Nos3 (nitric oxide synthase 3, endothelial cell)
- Phex (phosphate regulating endopeptidase homolog, X-linked)
- Ccn3 (cellular communication network factor 3)
- Ptger4 (prostaglandin E receptor 4 (subtype EP4))
- Ptprc (protein tyrosine phosphatase receptor type C)
- Ptpre (protein tyrosine phosphatase receptor type E)
- Sbno2 (strawberry notch 2)
- Spp1 (secreted phosphoprotein 1)
- Sh3bp2 (SH3-domain binding protein 2)
- Slc4a2 (solute carrier family 4 (anion exchanger), member 2)
- Snx10 (sorting nexin 10)
- Sqstm1 (sequestosome 1)
- Thra (thyroid hormone receptor alpha)
- Thrb (thyroid hormone receptor beta)
- Tlr2 (toll-like receptor 2)
- Tmem178 (transmembrane protein 178)
- Tnfrsf11b (tumor necrosis factor receptor superfamily, member 11b (osteoprotegerin))
- Tob2 (transducer of ERBB2, 2)
- Traf6 (TNF receptor-associated factor 6)
- Tyrobp (TYRO protein tyrosine kinase binding protein)
- Was (Wiskott-Aldrich syndrome)
- Wdr1 (WD repeat domain 1)
- Wwox (WW domain-containing oxidoreductase)
